Organism: Homo sapiens
Source: Enrichr library Rare Diseases GeneRIF ARCHS4 Predictions
Set type: genes associated with a disease
Resource: https://www.ncbi.nlm.nih.gov/gene/about-generif

Genes (200):
ABCA2, ABLIM2, ABR, ACO2, ACOD1, AK5, ALDH2, AMPD3, AQP4, ARHGEF10L, ASPNAT, ATP1A2, ATP1A3, ATP1B2, ATP2B2, B3GAT1, BCL2L2, BRSK1, BSN, C1orf115, CA11, CADM3, CALM1, CAMK2A, CAMK2B,
CAMK2N1, CAMKK2, CARNS1, CCRL2, CD274, CEND1, CHN1, CLCN4, COBL, CPLX1, CPLX2, CXCL3, CXCL8, DAAM2, DAGLA, DIRAS2, DLG2, DLG4, DLGAP1, DNAJB2, DNAJC6, DNM1, DOCK3, DOCK4, DTNA,
DUSP3, EPB41L1, EPB41L3, ETNPPL, FAIM2, FAM163B, FBXL16, FGF1, FNIP2, FXYD1, GABARAPL1, GABBR1, GABRA1, GABRD, GAS7, GNAO1, GPR137B, GPR84, GPRC5B, GRIN1, GRIN2A, HAPLN4, HIPK2, HPCAL4, ICAM1,
IDS, IER3, IL10, IL1RN, IL27, IRAK2, KCNA1, KCNA2, KCNC1, KCNJ10, KCNJ9, KCNT1, KIF1A, KIF1B, KIF5A, KLF9, KMO, LDHD, LGI3, LILRB4, LYNX1, MAOB, MAP1A, MAP1LC3A, MAPK8IP2,
MAPRE3, MBP, MMP19, MRAS, MSC, MTURN, NAPB, NCDN, NCS1, NDRG2, NDRG4, NGEF, NIPAL4, NRXN2, NXPH3, OPTN, OSBPL1A, PACSIN1, PAQR6, PDE4DIP, PEX5L, PFKFB3, PHYHIP, PLAUR, PLEKHB1,
PLEKHM2, PNMA8B, PPFIA4, PPP2R2C, PREPL, PRKAR1B, PSD, PSD3, PTGDS, PTGS2, RAB3A, RAP1GAP, RAPGEF4, RAPGEF5, RASGRF1, RBFOX1, RGL1, RIMS3, RP5-1187M17.10, RPH3A, SCN1B, SCN2B, SCN4B, SELENOP, SEPTIN4,
SERPINB2, SHISA4, SIRPA, SLAMF7, SLC12A5, SLC17A7, SLC22A17, SLC25A18, SLC25A23, SLC2A6, SLC5A11, SLC6A1, SLC6A17, SLC6A7, SLC8A2, SNAP25, SNAP91, SNCB, SOCS3, SOD2, SORBS1, SOWAHA, SPARCL1, SPSB1, SPTBN4,
SRC, STX1B, STXBP1, SV2B, SYN1, SYN2, SYNPO, SYP, SYT1, TEF, THRA, TMEM151B, TMOD2, TOLLIP, TOM1L2, TP53INP2, TPPP, TRAF1, TRIP10, TSPAN7, TUBB4A, VSNL1, WI2-1896O14.1, ZC3H12A, ZCCHC24

Set: Restless legs syndrome susceptibility to 1
